# isolated mitochondrial myopathy

Organism: Rattus norvegicus
Source: Alliance of Genome Resources disease annotations
Evidence codes: IEA electronic annotation

A mitochondrial myopathy that is characterized by onset of proximal lower limb weakness and exercise intolerance in the first decade of life and that has material basis in heterozygous mutation in the CHCHD10 gene on chromosome 22q11.

Associated genes (2):
- Chchd10 (coiled-coil-helix-coiled-coil-helix domain containing 10): implicated via orthology, IEA based on CHCHD10 (Hsa), Chchd10 (Mmu), MIX17 (Sce)
- Chchd2l3 (coiled-coil-helix-coiled-coil-helix domain containing protein 2-like 3): implicated via orthology, IEA based on MIX17 (Sce)

Identifier: DOID:0081357
Synonyms: Autosomal dominant mitochondrial myopathy with exercise intolerance; IMMD; MITOCHONDRIAL MYOPATHY, ISOLATED, AUTOSOMAL DOMINANT
Parent terms: is a autosomal dominant disease; is a mitochondrial myopathy
